Organism: Drosophila melanogaster
Source: Gene Ontology annotations
Aspect: biological process
Further genes annotated only to more specific terms: 343
Evidence codes: IMP mutant phenotype

Genes annotated directly (2):
- tgo (tango): involved in, IMP PMID:17187773
- trh (trachealess): involved in, IMP PMID:17187773

GO term: appendage development
The process whose specific outcome is the progression of an appendage over time, from its formation to the mature structure. An appendage is an organ or part that is attached to the trunk of an organism, such as a limb or a branch.
Identifier: GO:0048736
Parent terms: is a animal gross anatomical part developmental process; part of multicellular organism development
Child terms with annotated genes: appendage morphogenesis (337); imaginal disc-derived appendage development (342)
